Gene set: morphological abnormality of the gastrointestinal tract
Species: Homo sapiens
Database: Harmonizome dataset HPO Gene-Disease Associations
Description: Abnormal structure of the gastrointestinal tract. (Human Phenotype Ontology, HP_0012718)
Link: http://compbio.charite.de/hpoweb/showterm?id=HP:0012718
Set type: phenotype
Association: gene-phenotype associations by mapping disease genes to disease phenotypes
Measurement: association by data aggregation

Genes (686):
AAAS, AAGAB, ABCB1, ABCB11, ABCB4, ABCC2, ABCD1, ABCD4, ACOX1, ACTA1, ACTA2, ACTB, ACTG2, ACVRL1, ADA, ADAM17, AFG3L2, AGA, AHI1, AIRE, AK2, AKR1D1, AKT1, ALG3, ALS2,
AMACR, AMER1, ANTXR2, AP1S1, APC, APOB, AR, ARHGAP31, ARL13B, ARL6, ARNT2, ARVCF, ARX, ASCC1, ASCL1, ASXL1, ATP1A3, ATP7A, ATP7B, ATP8B1, ATRX, ATXN1, ATXN10, ATXN2, ATXN3,
ATXN7, ATXN8, ATXN8OS, AVP, AXIN2, B3GALT6, B3GLCT, B9D1, BAAT, BAX, BAZ1B, BBS1, BBS10, BBS12, BBS2, BBS4, BBS5, BBS7, BBS9, BCOR, BCR, BDNF, BIRC3, BLNK, BMPR1A,
BRAF, BRCA2, BRIP1, BTK, BUB1, BUB1B, BUB3, C4A, CACNA1A, CASP10, CAV1, CAVIN1, CBLIF, CBS, CC2D2A, CCBE1, CCDC22, CCN2, CCR6, CD19, CD3G, CD79A, CD79B, CD81, CDC6,
CDH1, CDK4, CDKL5, CDKN1A, CDKN1B, CDKN2A, CDKN2B, CDKN2C, CDKN2D, CEP290, CEP41, CEP57, CFM1, CFTR, CHAT, CHCHD10, CHD7, CHEK2, CHMP1A, CHMP2B, CHRM3, CHRNA1, CHRNB1, CHRND, CHRNE,
CHRNG, CHST14, CIITA, CISD2, CLCN1, CLIP2, CLMP, COG6, COL14A1, COL18A1, COL1A1, COL3A1, COL5A1, COL5A2, COL7A1, COLQ, COMT, COX4I2, CPLANE1, CR2, CREBBP, CRKL, CSPP1, CTC1, CTHRC1,
CTLA4, CTNNB1, CTNS, CYBA, CYBB, CYP27A1, CYP7B1, DCC, DCHS1, DCLRE1C, DCTN4, DDC, DDHD2, DDIT3, DDOST, DDX59, DGAT1, DHCR24, DHCR7, DHODH, DIS3L2, DKC1, DMPK, DNAJB6, DNASE1L3,
DNMT3B, DOCK6, DPYS, DSP, DYNC2H1, DYNC2I1, DYNC2I2, ECE1, EDN3, EDNRB, EFEMP2, EFTUD2, EHMT1, ELN, ELP1, ENG, EOGT, EP300, EPCAM, EPHX1, ERBB2, ERCC2, ERCC3, ERCC4, EWSR1,
EYA1, F12, F5, FAH, FANCA, FANCB, FANCC, FANCD2, FANCE, FANCF, FANCG, FANCI, FANCL, FANCM, FAT4, FBLN5, FBN2, FBXL4, FERMT1, FGF20, FGFR1, FGFR2, FGFR3, FH, FIG4,
FLCN, FLNA, FLVCR1, FMR1, FOXF1, FOXG1, FOXP1, FOXP3, FRAS1, FREM1, FREM2, FTL, FUS, FUZ, GABRD, GATA1, GATA3, GATA6, GBA1, GBE1, GCH1, GDF2, GDF3, GDF6, GDNF,
GJB1, GJB2, GJB6, GLA, GLI3, GMPPA, GNAI3, GNAS, GNS, GP1BB, GPC3, GPIHBP1, GREM1, GRIP1, GTF2H5, GTF2I, GTF2IRD1, GUCY1A1, GUCY2C, HBB, HCCS, HDAC4, HDAC8, HESX1, HGSNAT,
HIRA, HLA-B, HLA-DPB1, HLA-DRB1, HMBS, HMGA2, HNF1B, HOXD13, HPGD, HPRT1, HPS1, HPSE2, HRAS, HSD3B7, ICOS, IDS, IDUA, IFT27, IFT80, IGHM, IGLL1, IL10, IL10RA, IL10RB, IL12RB2,
IL21, IL23R, IL2RG, IL7R, INPP5E, IRF1, IRF5, IRGM, IRX5, ITGA6, ITGA8, ITGB2, ITGB4, JAK2, JAK3, JUP, KANSL1, KAT6B, KCNAB2, KCND3, KCNK9, KIF7, KIFBP, KIT, KLF6,
KLLN, KMT2D, KRAS, KRT18, KRT8, L1CAM, LAMA3, LAMB3, LAMC2, LBR, LCT, LEMD3, LIFR, LIG4, LIMK1, LIPA, LMNB1, LPIN2, LRBA, LRIG2, LRP2, LRRC8A, LRRFIP2, LTBP4, LZTFL1,
MALT1, MAPK1, MAPT, MATR3, MBTPS2, MC1R, MCC, MCEE, MCM6, MDM2, MECP2, MED12, MED17, MEFV, MEGF10, MEN1, MEOX1, MID1, MITF, MKKS, MKS1, MLH1, MLH3, MMP1, MNX1,
MPI, MPZ, MS4A1, MSH2, MSH6, MSR1, MT-CO1, MT-CO2, MT-CO3, MT-ND1, MT-ND4, MT-ND5, MT-ND6, MT-TE, MT-TF, MT-TH, MT-TK, MT-TL1, MT-TQ, MT-TS1, MT-TS2, MT-TW, MTM1, MTRFR, MTTP,
MUSK, MUTYH, MVK, MYCN, MYD88, MYH8, MYO5B, MYOT, NAA10, NALCN, NBN, NCF1, NCF2, NCF4, NEB, NEK1, NEXMIF, NFKB2, NHP2, NIPBL, NOD2, NOP10, NOTCH1, NOTCH2, NOTCH3,
NPC1, NPC2, NPHP1, NPHP3, NPHS1, NRAS, NRTN, NRXN1, NSUN2, NUP62, OCRL, OFD1, OPLAH, OPTN, ORC1, ORC4, OTC, OTX2, PABPN1, PALB2, PANK2, PAX3, PCNA, PCSK1, PDE6D,
PDGFRA, PDGFRB, PDGFRL, PDP1, PEX1, PEX10, PEX11B, PEX12, PEX13, PEX14, PEX16, PEX19, PEX2, PEX26, PEX3, PEX5, PEX6, PFN1, PHOX2B, PIEZO2, PIGN, PIGO, PIGV, PIK3CA, PIK3R1,
PITX2, PKD1, PKHD1, PKP1, PLA2G6, PLCG2, PLEC, PLG, PLP1, PMS1, PMS2, PNKD, PNLIP, POLG, POLG2, POLR1C, POLR1D, POLR3A, POMT1, PORCN, POT1, PQBP1, PRDM16, PRKCD, PRKCG,
PRKRA, PRNP, PROKR2, PRPS1, PRSS1, PRTN3, PSAP, PSEN1, PTCH1, PTCH2, PTDSS1, PTEN, PTPN12, PTPN22, PTPRJ, PTS, PYCR1, QDPR, RAD21, RAD51C, RAD54B, RAG1, RAG2, RAPSN, RARB,
RBM8A, RBPJ, RECQL4, REEP1, RET, RFC2, RFX5, RFX6, RFXANK, RFXAP, RHBDF2, RIPK4, RMRP, ROR2, RPGRIP1L, RPS19, RPS6KA3, RRM2B, RTEL1, SALL1, SALL4, SAR1B, SBDS, SCARB2, SCN4A,
SDHA, SDHB, SDHC, SDHD, SEC23A, SELENON, SEMA3E, SERPING1, SERPINH1, SETX, SF3B4, SH2B1, SHANK3, SHH, SI, SKI, SKIC2, SKIC3, SLC10A2, SLC19A2, SLC19A3, SLC2A10, SLC2A2, SLC30A2, SLC35A2,
SLC39A4, SLC46A1, SLC52A2, SLC52A3, SLC6A19, SLC6A3, SLC6A8, SLC9A6, SLCO1B1, SLCO1B3, SLCO2A1, SLX4, SMAD4, SMC1A, SMC3, SNAI2, SOD1, SOX10, SOX2, SOX3, SPG11, SPG21, SPG7, SPINK1, SPINK5,
SRCAP, STAT3, STAT4, STK11, STRA6, STS, STX1A, STX3, SUFU, SYT14, TARDBP, TBCE, TBL2, TBP, TBX1, TBX3, TCF3, TCF4, TCOF1, TCTN1, TCTN2, TCTN3, TECPR2, TEK, TERC,
TERT, TFAP2A, TGFB1, TGFBR2, TIMM8A, TINF2, TJP2, TLR4, TMEM138, TMEM216, TMEM231, TMEM237, TMEM67, TNFRSF13B, TNFRSF13C, TNFRSF1A, TNFSF12, TNXB, TP53, TP63, TPM3, TREX1, TRIM32, TSPYL1, TTC7A,
TTC8, TUBB4A, TWIST2, TWNK, TYMP, UBE3B, UBR1, UFD1, UPB1, USB1, VAMP1, VANGL1, VAPB, VIPAS39, VPS13A, VPS33B, VWF, WAS, WASHC5, WDPCP, WDR35, WFS1, WIPF1, WNK1, WNT3,
WNT5A, WNT7A, WRAP53, WT1, YARS2, ZBTB24, ZEB2, ZFYVE26, ZIC3, ZNF423, ZNF592
